GO term: transcription by RNA polymerase III
Species: Candida tropicalis MYA-3404
Database: Gene Ontology annotations
Description: The synthesis of RNA from a DNA template by RNA polymerase III, originating at an RNAP III promoter.
Identifier: GO:0006383
Synonyms: transcription from Pol III promoter; transcription from RNA polymerase III promoter
Parent terms: is a DNA-templated transcription
Aspect: biological process
Evidence codes: IEA electronic annotation

Genes annotated directly (1):
- RPC53 (DNA-directed RNA polymerase III subunit): acts upstream of or within, IEA
